# PD015415

Organism: Homo sapiens
Source: Probes & Drugs

Targets (10):
- ADORA1 (adenosine A1 receptor): biochemical pActivity 6.85; cellular pActivity 6.37
- ADORA3 (adenosine A3 receptor): biochemical pActivity 6.74; cellular pActivity 6.74
- HPGD (15-hydroxyprostaglandin dehydrogenase): biochemical pActivity 4.85
- ALDH1A1 (aldehyde dehydrogenase 1 family member A1): biochemical pActivity 4.55
- TSHR (thyroid stimulating hormone receptor): biochemical pActivity 4.4
- GLA (galactosidase alpha): biochemical pActivity 4.4
- ADORA2B (adenosine A2b receptor): biochemical pActivity 5.72; cellular pActivity 4.96
- KDM4E (lysine demethylase 4E): biochemical pActivity 5.15
- HSD17B10 (hydroxysteroid 17-beta dehydrogenase 10): biochemical pActivity 5.2
- ADORA2A (adenosine A2a receptor): biochemical pActivity 6.1
